# PMC3643591-supp Gkt178 nar-00084-n-2013-File008.pdf-5-TSC22D1 TSC22D1

Organism: Homo sapiens
Source: Enrichr library Rummagene transcription factors
Set type: gene sets mined from supplementary tables of open-access papers
Resource: https://rummagene.com/

Genes (29):
- ZNG1B (Zn regulated GTPase metalloprotein activator 1B)
- DENND2D (DENN domain containing 2D)
- CCDC71L (coiled-coil domain containing 71 like)
- HS3ST1 (heparan sulfate-glucosamine 3-sulfotransferase 1)
- BMF (Bcl2 modifying factor)
- ZNG1C (Zn regulated GTPase metalloprotein activator 1C)
- ZNF846 (zinc finger protein 846)
- FBXO6 (F-box protein 6)
- ZNG1E (Zn regulated GTPase metalloprotein activator 1E)
- ZNF771 (zinc finger protein 771)
- ZNG1F (Zn regulated GTPase metalloprotein activator 1F)
- TMEM116 (transmembrane protein 116)
- PRDM7 (PR/SET domain 7)
- KRT17 (keratin 17)
- GADD45A (growth arrest and DNA damage inducible alpha)
- BMP7 (bone morphogenetic protein 7)
- ZNG1A (Zn regulated GTPase metalloprotein activator 1A)
- MED26 (mediator complex subunit 26)
- H2AC20 (H2A clustered histone 20)
- ADM (adrenomedullin)
- PRDM9 (PR/SET domain 9)
- SLC52A1 (solute carrier family 52 member 1)
- NAPRT (nicotinate phosphoribosyltransferase)
- ZBTB43 (zinc finger and BTB domain containing 43)
- SLC52A2 (solute carrier family 52 member 2)
- XBP1 (X-box binding protein 1)
- PLEKHF1 (pleckstrin homology and FYVE domain containing 1)
- DDIT4 (DNA damage inducible transcript 4)
- RAPGEF3 (Rap guanine nucleotide exchange factor 3)

Study: PMC3643591
